Organism: Homo sapiens
Source: Enrichr library COMPARTMENTS Curated 2025
Set type: proteins located in a subcellular compartment
Resource: https://compartments.jensenlab.org/Search

Genes (25):
BSN, ERC1, PRKD2, CLASP2, TCHP, ERC2, UNC13B, CLTB, NUMA1, UNC13A, UNC13C, PHLDB1, PCLO, SAPCD2, RIMS1, RIMS3, DCTN1, INSC, PHLDB2, RIMS2, MYO5B, GPSM2, CLASP1, RIMS4, CLTA

Set: CELL CORTEX REGION
